GO term: lipid droplet fusion
Species: Mus musculus
Database: Gene Ontology annotations
Description: The process by which a single lipid droplet is created from the fusion of two or more lipid droplets.
Identifier: GO:0160077
Parent terms: is a lipid droplet organization; is a organelle fusion
Aspect: biological process
Evidence codes: IBA biological aspect of ancestor; IDA direct assay; IEA electronic annotation; IMP mutant phenotype; ISO sequence orthology; ISS sequence or structural similarity

Genes annotated directly (6):
- Cidea (cell death-inducing DNA fragmentation factor, alpha subunit-like effector A): involved in, IDA PMID:22144693; IDA PMID:26609809; IDA PMID:26733203; IDA PMID:36477540; 3 more
- Cideb (cell death-inducing DNA fragmentation factor, alpha subunit-like effector B): involved in, IMP PMID:17646209; IDA PMID:19187774; IDA PMID:26733203; IBA; 2 more
- Cidec (cell death-inducing DFFA-like effector c): involved in, IDA PMID:22144693; IDA PMID:23481402; IDA PMID:26733203; IDA PMID:30361435; 5 more
- Clstn3 (calsyntenin 3): acts upstream of or within, ISO
- Ldah (lipid droplet associated hydrolase): acts upstream of positive effect, ISS (happens during cellular response to oleic acid); ISO | involved in, IDA PMID:28578400; IEA
- Pnpla2 (patatin-like phospholipase domain containing 2): acts upstream of negative effect, ISS; ISO
